HT-144
Homo sapiens, Enrichr library DepMap WG CRISPR Screens Broad CellLines 2019

Set type: genes whose CRISPR knockout reduces the fitness of a cancer cell line
Resource: https://depmap.org/

Genes (407):
ABT1, ACLY, ACSL3, ADNP, AHCYL1, AIFM3, ALG12, ALG8, AMBP, AMD1, ANKRD11, ANKRD54, ANKS6, APC, ARHGAP11A, ARHGAP11B, ARMC5, ASF1A, ASF1B, ATIC, ATP1B3, ATP23, ATP5F1A, ATP5MG, ATP5PB,
ATP5PF, ATP6V0D1, AVIL, BICDL2, BOLA2, BPTF, BRAF, BRAT1, BRD1, BRMS1, C11orf68, C12orf56, C16orf86, C16orf96, C17orf58, C3orf38, C8orf76, CA5A, CAMLG, CAMSAP2, CARS2, CASKIN1, CASS4, CAST, CBLN1,
CCDC12, CCDC144NL, CCDC184, CCDC6, CCDC78, CCNT1, CCP110, CD2BP2, CDC42SE1, CDH5, CDK12, CEBPB, CENPP, CEP295, CEP55, CEP57, CEP97, CERS2, CFAP119, CIT, CLCC1, CLTB, COG6, COIL, COQ7,
COX10, COX11, COX18, COX4I1, CRTC3, CS, CSH2, CTBP2, CTDNEP1, CTU1, CYP27B1, DDA1, DDN, DDX39B, DEFB118, DERL2, DET1, DGCR8, DHX38, DIDO1, DKK2, DLD, DNAJA1, DNAJC13, DNMT1,
DPF2, DPM1, DROSHA, DTD2, DTX2, ECT2L, EEF1E1, EGLN1, EIF3J, EIF5AL1, ELOA, EMC6, ENPP7, EPC1, ESCO2, ESPN, EXOC3L1, FAAP20, FAM219A, FAM91A1, FBXO42, FBXW11, FDX1, FECH, FH,
FNDC10, FOSL1, FOXM1, FOXRED1, FSAF1, GDE1, GET4, GLIS2, GLRX3, GNAS, GOLGA6D, GPR61, GPRIN3, GTF2I, GTSE1, H1-1, H2BC12, H2BC15, H2BC18, H2BC21, H2BC3, H3-3B, H3C1, HAPLN2, HCFC1R1,
HMCES, HNRNPA0, HNRNPA1L2, HNRNPCL1, HNRNPUL2, HOXC4, HSP90AB1, IGSF3, IKBKE, ILK, INTS12, IPO5, IQCC, JOSD1, KCNK4, KCTD10, KIF18B, KIF22, KIF2C, KIFBP, KLF7, KMT2D, KMT5A, KPNA6, KRTAP10-1,
KRTAP15-1, KRTAP21-1, KRTAP9-4, LARP1, LCMT1, LIN52, LIN54, LINC02875, LIPT1, LLPH, LYPD2, MAD2L1BP, MAFF, MAP1LC3B, MAP2K1, MAPK1, MAPKAP1, MARCHF9, MARCKS, MATCAP1, MATR3, MBTD1, MCM10, MCRS1, MDM2,
MED24, MED31, METTL23, METTL25, MMP17, MOGS, MPPED1, MPZL1, MRPL1, MRPL22, MRPL23, MRPL24, MRPS18C, MRPS2, MSH2, MSRB1, MTERF3, MTERF4, MTRF1L, MTRFR, MTRNR2L3, MYG1, MZF1, NDUFA5, NDUFAF1,
NDUFAF7, NDUFB2, NDUFB3, NDUFB7, NDUFB9, NDUFS1, NDUFS3, NDUFS8, NFATC2, NFATC2IP, NHEJ1, NMRAL1, NOA1, NPL, NSMCE4A, NSUN4, NUFIP1, NUP50, OGFOD1, OR3A3, OR8A1, OSBP, P2RX2, PA2G4, PABIR1,
PAICS, PALB2, PAQR4, PARD6B, PARD6G, PCDHA4, PCTP, PDCD6IP, PEF1, PFDN4, PGP, PHF23, PIEZO1, PIGH, PIGW, PIGX, PINK1, PMM2, PMP22, PNISR, PODXL, POLG, POTEI, PPM1G, PPME1,
PPP2R2A, PRAMEF17, PRCC, PRKAG1, PRP4K, PRUNE1, PSMD9, PTCD1, PTGES3, PTRH2, PTTG1, PXN, RAB18, RAB26, RAD1, RANBP1, RBM38, RBM46, RFFL, RFK, RFWD3, RHBDF1, RHPN1, RND1, RPIA,
RPL13A, RPP25L, RPS26, RPUSD4, RRAD, SAP130, SBK1, SCNM1, SCO1, SEPHS1, SERINC3, SHCBP1, SHLD1, SIGMAR1, SKAP1, SLBP, SLC39A10, SLC3A2, SLC44A3, SLCO4A1, SLX1A, SMAGP, SMARCA4, SMARCA5, SNED1,
SNRPB2, SOX10, SOX9, SPDYE1, SREK1, ST3GAL6, STAMBP, SURF1, SYDE2, SYNCRIP, TADA1, TAF12, TAF6L, TBC1D5, TBP, TBX6, TCFL5, TEPSIN, TFAP2C, TFAP4, TIFAB, TIPRL, TLCD1, TLK2, TM7SF2,
TMEM127, TMEM240, TMEM82, TNFRSF12A, TNFRSF8, TP53TG3C, TPM3, TRAF7, TRIM46, TRMT10C, TRMT1L, TRMT6, TRMU, TSPAN31, TTC14, TUBD1, TVP23C, TWF1, TXK, TXN2, TXNDC17, TYW1B, UBE2C, UBE2J2, UBE2Z,
UBE3D, UBIAD1, UCHL5, UMPS, UPF3A, UQCC4, USP1, USP17L12, USP17L5, VDAC1, VPS16, VPS54, VPS72, WARS2, WDR54, XPOT, XRCC1, YME1L1, YPEL1, ZBED8, ZC3H11A, ZC3H3, ZDHHC7, ZEB2, ZNF174,
ZNF24, ZNF3, ZNF622, ZNF629, ZNF689, ZNFX1, ZZZ3
